Organism: Sus scrofa
Source: Gene Ontology annotations
Aspect: biological process
Evidence codes: IEA electronic annotation

Genes annotated directly (1):
- FOXF1 (forkhead box F1): involved in, IEA

Further genes annotated to more specific terms (35):
RCN3 BAG6 CTSH BMP2 PKDCC BMPR2 SFTPD WFDC2 CHI3L1 TCF21 RAB3A STRA6 FGF7 NFIB NPHP3 DNAAF1 PROX1 RBP4 LOXL3 FBN1 YWHAZ FOXJ1 ERRFI1 MMP14 BMP4
NKX2-1 ITGA3 WNT11 FGF10 SLC23A1 CTSZ PKD1 SOX11 ABCA3 CCDC40

GO term: respiratory tube development
The process whose specific outcome is the progression of the respiratory tube over time, from its formation to the mature structure. The respiratory tube is assumed to mean any tube in the respiratory tract.
Identifier: GO:0030323
Parent terms: is a tube development; is a animal organ development
Child terms with annotated genes: lung development (36); bronchiole development (1)
